Organism: Caenorhabditis elegans
Source: WormEnrichr library GO Biological Process 2018
Set type: genes annotated to a Gene Ontology biological process

Genes (11):
Y53G8AR.5 tag-243 Y56A3A.2 math-33 cmk-1 F36F2.1 gtf-2A2 crtc-1 ckk-1 daf-31 B0336.13

Set: positive regulation of sequence-specific DNA binding transcription factor activity (GO:0051091)
